Organism: Homo sapiens
Source: Human Protein Atlas

Genes (118):
- CX3CR1 (C-X3-C motif chemokine receptor 1)
- SRGAP2 (SLIT-ROBO Rho GTPase activating protein 2)
- ZMAT3 (zinc finger matrin-type 3)
- BLNK (B cell linker)
- H2BC26 (H2B clustered histone 26)
- PADI2 (peptidyl arginine deiminase 2)
- OPRM1 (opioid receptor mu 1)
- SMIM35 (small integral membrane protein 35)
- GNB4 (G protein subunit beta 4)
- SOCS6 (suppressor of cytokine signaling 6)
- LPAR5 (lysophosphatidic acid receptor 5)
- SIGLEC8 (sialic acid binding Ig like lectin 8)
- KCNIP1 (potassium voltage-gated channel interacting protein 1)
- PLAG1 (PLAG1 zinc finger)
- CLN8 (CLN8 transmembrane ER and ERGIC protein)
- HCG22 (HLA complex group 22)
- LAIR1 (leukocyte associated immunoglobulin like receptor 1)
- CHST11 (carbohydrate sulfotransferase 11)
- ASCL4 (achaete-scute family bHLH transcription factor 4)
- CARD9 (caspase recruitment domain family member 9)
- CYFIP1 (cytoplasmic FMR1 interacting protein 1)
- RASSF8 (Ras association domain family member 8)
- LRRK1 (leucine rich repeat kinase 1)
- FRMD4A (FERM domain containing 4A)
- TBC1D12 (TBC1 domain family member 12)
- P2RY12 (purinergic receptor P2Y12)
- CYP26C1 (cytochrome P450 family 26 subfamily C member 1)
- FAM180B (family with sequence similarity 180 member B)
- EPB41L2 (erythrocyte membrane protein band 4.1 like 2)
- KCTD7 (potassium channel tetramerization domain containing 7)
- AIDA (axin interactor, dorsalization associated)
- CLEC4A (C-type lectin domain family 4 member A)
- ALOX5 (arachidonate 5-lipoxygenase)
- UBE2E2 (ubiquitin conjugating enzyme E2 E2)
- DOCK8 (dedicator of cytokinesis 8)
- TGFBR1 (transforming growth factor beta receptor 1)
- ELMO1 (engulfment and cell motility 1)
- ARHGAP22 (Rho GTPase activating protein 22)
- TIGD4 (tigger transposable element derived 4)
- OR3A2 (olfactory receptor family 3 subfamily A member 2)
- NRL (neural retina leucine zipper)
- LHFPL2 (LHFPL tetraspan subfamily member 2)
- ZNF710 (zinc finger protein 710)
- RHBDF2 (rhomboid 5 homolog 2)
- RASGEF1C (RasGEF domain family member 1C)
- PALD1 (phosphatase domain containing paladin 1)
- LENG9 (leukocyte receptor cluster member 9)
- ARHGAP24 (Rho GTPase activating protein 24)
- HPS3 (HPS3 biogenesis of lysosomal organelles complex 2 subunit 1)
- KCNQ3 (potassium voltage-gated channel subfamily Q member 3)
- SIGLEC11 (sialic acid binding Ig like lectin 11)
- OTUD1 (OTU deubiquitinase 1)
- ARL5A (ARF like GTPase 5A)
- ARHGAP12 (Rho GTPase activating protein 12)
- BROX (BRO1 domain and CAAX motif containing)
- LPAR6 (lysophosphatidic acid receptor 6)
- BMP2K (BMP2 inducible kinase)
- SRGAP1 (SLIT-ROBO Rho GTPase activating protein 1)
- C1QA (complement C1q A chain)
- GPX1 (glutathione peroxidase 1)
- ABR (ABR activator of RhoGEF and GTPase)
- TRIM34 (tripartite motif containing 34)
- SYT6 (synaptotagmin 6)
- ZNF691 (zinc finger protein 691)
- NUDT3 (nudix hydrolase 3)
- KBTBD12 (kelch repeat and BTB domain containing 12)
- H2AC7 (H2A clustered histone 7)
- BHLHE41 (basic helix-loop-helix family member e41)
- FOXN3 (forkhead box N3)
- DOCK4 (dedicator of cytokinesis 4)
- ANOS1 (anosmin 1)
- DLEU7 (deleted in lymphocytic leukemia 7)
- RCBTB2 (RCC1 and BTB domain containing protein 2)
- KCNK13 (potassium two pore domain channel subfamily K member 13)
- QSER1 (glutamine and serine rich 1)
- NRIP1 (nuclear receptor interacting protein 1)
- SALL1 (spalt like transcription factor 1)
- PGGT1B (protein geranylgeranyltransferase type I subunit beta)
- DDTL (D-dopachrome tautomerase like)
- LY75 (lymphocyte antigen 75)
- RTTN (rotatin)
- OR52K1 (olfactory receptor family 52 subfamily K member 1)
- GAL3ST4 (galactose-3-O-sulfotransferase 4)
- H3-7 (H3.7 histone (putative))
- PCNX2 (pecanex 2)
- MEF2C (myocyte enhancer factor 2C)
- ADCK2 (aarF domain containing kinase 2)
- SDCCAG8 (SHH signaling and ciliogenesis regulator SDCCAG8)
- RAP2A (RAP2A, member of RAS oncogene family)
- HS3ST4 (heparan sulfate-glucosamine 3-sulfotransferase 4)
- VASH1 (vasohibin 1)
- SRGAP2B (SLIT-ROBO Rho GTPase activating protein 2B)
- SLC1A3 (solute carrier family 1 member 3)
- PLXDC2 (plexin domain containing 2)
- GOLGA8T (golgin A8 family member T)
- SYNDIG1 (synapse differentiation inducing 1)
- S100Z (S100 calcium binding protein Z)
- ZNF100 (zinc finger protein 100)
- MTHFD1L (methylenetetrahydrofolate dehydrogenase (NADP+ dependent) 1 like)
- LPCAT2 (lysophosphatidylcholine acyltransferase 2)
- ATP2C1 (ATPase secretory pathway Ca2+ transporting 1)
- LY86 (lymphocyte antigen 86)
- MGAT4A (alpha-1,3-mannosyl-glycoprotein 4-beta-N-acetylglucosaminyltransferase A)
- APOC2 (apolipoprotein C2)
- FGF20 (fibroblast growth factor 20)
- LILRB4 (leukocyte immunoglobulin like receptor B4)
- CMTR2 (cap methyltransferase 2)
- ITPR2 (inositol 1,4,5-trisphosphate receptor type 2)
- PRDM11 (PR/SET domain 11)
- LRMDA (leucine rich melanocyte differentiation associated)
- DENND11 (DENN domain containing 11)
- CEP170 (centrosomal protein 170)
- ZNRF2 (zinc and ring finger 2)
- FAM149A (family with sequence similarity 149 member A)
- TTC7A (tetratricopeptide repeat domain 7A)
- DAGLB (diacylglycerol lipase beta)
- SFMBT2 (Scm like with four mbt domains 2)
- FMNL3 (formin like 3)

Gene class: Single cell expression cluster 74: Microglia - Neuroimmunity & neuroinflammation
